# Klf4 (Kruppel-like transcription factor 4 (gut))

Organism: Mus musculus
Source: ChIP-Atlas target genes
Method: ChIP-seq peaks within 1 kb of the transcription start site, averaged over public experiments; at most 1,000 genes are listed

Genes ranked by mean peak score (1000):
Ass1, Kmt2a, Arhgap28, Klf3, Tubb2a, Dst, Rangap1, Hdac4, Washc5, Nsmce2, Usp12, Garre1, Btbd8, Adh5, Fbxo15, Tob2, Usp31, Cdkl2, Sde2, Asmt, Ech1, Oasl1, Mrps18b, Nras, Ppp1r10,
Anapc11, Alyref, Sptan1, Cd55, Hspe1, Hspd1, Hsp90aa1, Sspn, Map4k4, Osbpl1a, N4bp2, Iqgap1, Abhd2, Srp19, Micu1, Fdxacb1, Cfap68, Tada3, Arpc4, Sugp2, Armc6, Gpx1, Fbxo27, Rab42, Spata31e2,
Bbln, Zfand2a, Nabp1, Leng8, Sntb2, 1700008O03Rik, Zc2hc1a, Avpi1, Dync1i2, Tmsb10, Gatad2a, Fam20b, Vgll4, Rif1, Syncrip, Inppl1, Slc25a23, Esrra, Wdsub1, Adap1, Camkk2, Tmem123, Set, Crocc, Rsrc2,
Kntc1, Il17d, Psap, Actb, Zfp28, Txnrd2, Comt, Cyfip1, Mllt6, Med11, Sertad2, Kdm3a, Tmc6, Fbxo31, Cyb5a, Arpc1b, Fxr1, Fbxl18, Lrrc1, Pak1ip1, Ndrg1, Gtf2a1, Ebna1bp2, Cfap57, Mtmr12,
Stxbp3, Crbn, Sh3glb1, Mbd2, Matcap1, Serinc1, Fbxw8, Herc4, Rbm38, Add1, Lgals3, Hspa9, Fbrsl1, Por, Zfp560, Lmnb1, Sowahc, Septin10, Rps29, Itsn1, Cryzl1, Mrpl19, Chmp3, Notch1, Ruvbl2,
Gys1, Cd109, Ddx59, Ccnl1, Polg2, Arl2, Stmn1, Fbxl3, Prelid2, Ssna1, Anapc2, Hapstr1, Aktip, Dynlt2a2, Dynlt2a3, Fem1c, Angel1, Ccnt2, Otud1, Ncoa3, Bst2, Rc3h1, Vapa, Abca7, Tmem134,
Aip, Zmym6, Rwdd1, Tiprl, Trip13, Brd9, Kif1b, Erlin2, Ermp1, Gm527, Iscu, Adss, Riok1, Cage1, Actr2, Seh1l, Etnk2, Abtb1, Kbtbd2, Sart3, Tcte3, Eogt, Ube4a, Pygl, Zfp438,
Spata1, Gng5, Ndufaf3, Rgcc, Raph1, Aldh9a1, Cers5, Trappc10, Mtmr9, Pkn3, Prodh, Lonp2, Osbpl9, Sars1, Slc12a7, Vkorc1, Slc1a5, Sh3gl1, Metap1, Akap19, Tep1, Atl2, Nme1, Rab11a, Uspl1,
Sp3, AW549877, Pcnx4, Eps15, Brpf1, Tbc1d15, Nt5c3, Rad9a, Arl4a, Cdc42se2, Tmem161b, Odc1, Srebf2, Otud7b, Slc66a3, Ermardl2, Spata6, Ugdh, Ubxn1, Stmp1, Fbxo30, Ctnna1, Rnaset2b, Tspan14, Ankrd10,
Rnf149, Slc35g1, Decr1, Limk1, Rxylt1, Klf13, Mon2, Zbtb37, Cpped1, Sirt1, 9430038I01Rik, Tubb6, Cenpw, Hycc1, Gpd1l, Prcp, Ddias, Ddx20, Ttc4, Yif1b, Lrrfip1, Pcgf5, Mmut, Cenpq, Mtmr14,
Ermardl1, Hspa4l, Thoc1, Birc5, Nagk, Mfn2, Ahctf1, Pih1d1, Aldh16a1, Tuba1a, Lin52, Aldh6a1, Ermard, Setx, Rnaset2a, Cltc, Dtd1, Dok4, Rffl, Zfp276, Vps9d1, Lmna, Dpp9, Fah, Eci2,
Gid8, Rab40c, Emp1, Far1, Cnpy1, Tmem209, Ssmem1, Lamp1, Col6a2, Polr2e, Stk38, Immt, Sgms1, Jund, B3gnt7, Pym1, Fubp3, Plekhg2, Rap2b, S100a3, Abcb8, Ncs1, Azin1, Agtpbp1, Tgif2,
Ankrd6, Arl6ip1, Mrps33, Xpc, Lsm3, Rbm14, Gm21992, Ubiad1, Sphk2, Cast, Bola3, Myo10, Anapc5, Tuba1c, Atrn, Cdc42bpb, Zfat, Sun1, Castor1, Dlgap4, Eif1, Limk2, Chmp1b, Ptbp3, Caprin2,
Camk1d, Efnb2, Hs6st1, Spry4, Marchf7, Acot7, Kctd5, Pdxdc1, Mpv17l, Reep5, Pou2f2, Miip, Fv1, Kctd12, Serinc3, Agpat2, Prmt2, Ist1, Slc3a2, Cc2d1b, Rtn4, Senp5, Dennd6a, Odad1, Ubtd1,
Mms19, Lamc1, Fus, Tle6, Tmem8b, Fam221b, Parp11, Eif3e, Septin2, Hdlbp, Exoc6b, Aspscr1, Zfp41, Cnnm4, Tbrg1, Fkbp1a, Stmn2, Ggnbp2, Vat1, Gnb4, Ldlrap1, Epb41l2, C2cd5, Frrs1, Rab3d,
H2ac18, Ccdc112, Lamb2, Sft2d1, Pramel12, Nvl, Cebpg, Naa30, Pwp1, Twsg1, Kcnb1, Alkbh7, Exoc6, Anxa5, 1810062G17Rik, Taco1, Pak1, Faap100, Zyg11b, Tef, Prrc1, Unc50, Coa5, Rybp, Slc4a11,
Itm2b, Fbxw7, Sumf2, Hsp90ab1, Tbcd, Opn3, Hsdl1, Dnaaf1, Plppr2, Qrich1, Ctnnbip1, Anxa2, Wipf1, H2ac19, Zxdc, Vim, Vps26c, Gm20346, Skap2, Eif4b, Rbl1, Spryd7, Prkci, Nmt2, Herpud2,
Calhm2, Prkag1, Ppp2ca, AI661453, Cimip3, Picalm, Mafk, Pyroxd1, Scaper, Nr5a2, Ifrd2, Rpl8, S100a10, Sike1, Zfp622, Ptprn2, Usp10, Siva1, Txn1, Slc25a1, Ahnak, Txndc11, Fdft1, Bloc1s5, Fam111a,
Cdc14b, Optn, Acot9, Gpd2, D5Ertd579e, Snx8, Ppp1cb, Capn10, C2cd2l, Cdkn2aip, Slc25a38, Xaf1, Kctd20, Wdr53, Fbxo45, Riok2, Ttc13, Arv1, Irs2, Acaa2, Etfa, Tuft1, Tex264, Phykpl, Slc16a1,
Rell1, Tmem120b, Ccdc88a, Lrif1, Tmem205, Ccdc159, Anxa7, Ccm2, Trip4, Calcoco1, Apba1, Bhlha15, Anxa11, Tmem50a, Hint1, Cpt2, Them4, Fbxo47, Mtf2, Naxe, Mindy2, Anln, Matcap2, Tpt1, Tdrp,
Prkab2, Gsr, Lats2, Mtx1, Chst12, Zbtb35, Wdr43, Rab1a, Gprc5a, Mapre1, Inf2, Tbc1d1, Sp4, Pdlim5, Homer3, Ppib, Tmem127, Ciao1, Vps35, Orc6, Secisbp2l, Hnrnpf, Ppp3cb, Micu2, Ppp2r5b,
Aacs, Katnbl1, Ahi1, Gna13, Esyt2, S100a6, Susd6, Rps19, Palld, Foxn2, Atf4, Kat6a, Sgcb, Arid3b, Ost4, Pdk1, Phf10, Fam193a, Mrps15, Sfxn3, Large1, Dynlt1b, Faap20, Marf1, Pnpla8,
2310057M21Rik, Thbs3, Fkbp3, Churc1, Nectin3, Gpr19, Spag9, Iba57, BC005537, Polr2a, Pkp2, Nub1, Vps26a, Crk, Nfkbia, Tmem150a, Gtf3c5, Lims1, Cd151, Unc13d, Eif4e2, Ulk2, Sack1h, Phf23, Ttyh2,
Zfp397, Tubb2b, Fam168a, Rp9, Ccsap, Tln1, Creb3, Map1a, Sgsm2, Phf12, Slc44a2, Rtf2, Cdv3, Vamp3, Rb1, Fam8a1, H3c15, H3c14, Ctnnal1, Sfi1, Ptpn14, Tsga10, Shoc2, Bbip1, Trim36,
Mkrn2, Trappc8, Nampt, Usp28, Slc29a3, Serac1, Gtf2h5, Cdc42ep3, Tmem192, Msh5, Bicdl1, Hnrnpd, Ccn3, Poldip3, Notch2, Rnf13, Zfp335, Mapk1ip1l, Mrpl1, Rnf169, Tcof1, Fhip2a, Uap1, Bcl9, Pip4k2b,
Ubb, Znfx1, Slain2, Bsg, Cyp20a1, Ascc3, Usp43, Pole4, Sft2d2, Stk11ip, Dhx35, Pabpc1, D2hgdh, Pipox, Tpmt, Kdm1b, Rnf14, Hnrnpa2b1, Cbx3, Mlf2, Ctr9, Nup54, Nudt1, Aff4, Zfp42,
Pex14, Lnpep, Pofut2, Vkorc1l1, Zfp784, Csnk1g1, Ube2g1, Tmem115, Fer, Dvl1, Nfe2l1, Zfp747, Ywhab, Abl1, Exd1, Chp1, Rnf38, Slc35e1, Zfp846, Ppp1r14a, Ubash3b, Abcb10, Nup107, Zfp62, Chmp5,
Bag1, Yars1, S100pbp, Kdm2b, Hps3, Arl5b, Eif2b5, Pdp1, Dap, Smc2, Klf11, Ift54, Cd82, Tmem65, Diablo, Slc12a8, Dido1, Elf2, Armh3, Wdr4, Srsf5, Pi4k2b, Micall2, Mims2, Plxnd1,
Tmem53, Armh1, Wiz, Ppp1ccb, Ppp1cc, Mnd1, Pemt, Xpnpep3, St13, Dock9, Slc18a1, Atp6v1b2, Ahr, Rrp8, Ilk, Mib2, Msh6, Calm3, Nsun6, Cc2d1a, Brme1, Ttll13, Ascc2, Zfp142, Bcs1l,
Gabarap, Tecpr1, Dazap2, Crebzf, Senp8, Myo9a, Fmnl3, Rev1, Dlgap3, Dctn1, Serpinb6a, Nkapl, Mapk8, Ikzf5, Acadsb, Taf11, Ice1, Tead2, Kctd9, Cdca2, Mfge8, Abhd11, Ccnh, Lrpap1, Wdr62,
Dnaja1, Cfap263, Lrrc42, Ift25, Gm2a, Mettl2, Wars2, Usp32, Cst3, Osbpl3, Agfg1, Urgcp, Czib, Dhx30, Bptf, Myl4, Cdc27, Rer1, Morn1, Marchf8, Ripk1, Pabpc4, Pdcd5, Nr2c2, Fam234a,
Mmp11, Chchd10, Casc3, Ndufs1, Eef1b2, Numbl, Ypel5, Cdkn1a, Tdrd7, Rpusd4, Sir2l1, Dennd4c, Dnajc21, Dcp1a, Ccnf, Leprotl1, Sdc4, H1f2, Donson, Ndufaf4, Wdr73, Aasdh, Tmem220, Vps4a, Rac3,
Dennd2c, Psen2, Ctnnb1, Ablim1, Ttc21b, Ccdc107, Mgat1, Itprid2, Nomo1, Rfc1, Prpsap2, Tasor, Pelp1, Ilrun, Spryd3, Stard3nl, Dohh, Sec13, Inpp4a, Spsb1, Rlim, Oser1, Myadm, Nipsnap3b, Ncaph2,
Lmf2, Abi2, Katna1, Adcy9, Gtf2ird1, Ddx42, Ccdc47, Mtpn, Gale, Agk, Khdrbs1, Wdr48, Pgrmc2, Gatd3a, Mex3c, Rsph3b, Tnip2, Rassf3, Naa35, Mapre2, Hmgxb4, Elk4, Smad6, Asxl1, Ncapg,
Arhgap12, Paqr3, Atp6v1g1, Zfp654, Cggbp1, 2410002F23Rik, Nfix, Phf1, Fam89a, Slc39a3, Supt4a, Ppp2r3a, Ece1, Tmem41b, Appl1, Habp4, Bcl10, Supt20, Camsap1, Wdfy2, Radil, Pcgf3, Zfp367, Smad2, Svbp,
Gatd1, Fcho2, Hivep1, B3glct, Epb41l1, Zfp764l1, Clcn3, Btbd2, Arfgef1, Smg1, Zfp688, Spata2l, Uhrf2, Lrrc61, Ankrd37, Ppp4r4, Ahsa2, Mex3a, Zfhx3, Slc12a6, Sesn1, Asns, Atosb, Usp20, Prune1,
Mindy1, Tbc1d10c, Ppp1ca, Wsb1, Pknox1, Mtmr7, Znrf1, Rab5b, Pim1, Man2c1, Actn4, Parp6, Qtman, Map1lc3b, Flnb, Hjurp, A730008H23Rik, Itpr3, B3gnt5, Nt5dc3, Mybl1, Pip4p1, Gtf2e2, Erc1, Ptprj,
Mien1, Tmem175, Gak, Lyrm9, Fnta, Ube3c, Palb2, Dctn5, Cfap45, Kif16b, Golga3, Cdc42, Zfp69, Mgst3, Slbp, Wdr59, Trib3, Cep57l1, Mars1, Fgf18, Hadhb, Hadha, Dcbld1, Sfxn2, Arl3,
Phf20, Srebf1, Tjp2, Klf16, Atic, Pafah2, Tead1, Wasf2, Spin1, Papolg, Bach1, Pak2, Dbnl, Tbrg4, Spire2, Bcl7c, Pgpep1, Klf10, Ap1m1, Zbed4, Ppp1r15b, U2af1, Myo5a, Kctd18, Arl4c,
Agpat5, Slc12a2, Gnb2, H4c18, BC005624, Gdpgp1, Cib1, Wtap, Nedd4l, Dnajb1, Prr5, Tyw5, Mtch2, Maip1, Usp2, Nlrc3, Etv1, Gan, Zfp707, Timcc, Gdi1, Dnaaf9, Anks1, Myh9, Slc72a1
